# fungal-type cell wall biogenesis

Organism: Nakaseomyces glabratus CBS 138
Source: Gene Ontology annotations
Aspect: biological process
Evidence codes: IEA electronic annotation; IMP mutant phenotype; ISS sequence or structural similarity

A cellular process that results in the biosynthesis of constituent macromolecules, assembly, and arrangement of constituent parts of a fungal-type cell wall. The fungal-type cell wall contains beta-glucan and may contain chitin.

Genes annotated directly (5):
- CAGL0M09361g: acts upstream of or within, IEA
- GPI14 (glycosylphosphatidylinositol-alpha 1,4 mannosyltransferase I): acts upstream of or within, ISS PMID:41295199
- OCH1 (initiation-specific alpha-1,6-mannosyltransferase): acts upstream of or within, IMP PMID:33364531
- PBN1 (Pbn1p): acts upstream of or within, ISS PMID:41295199
- ROM2 (Rho family guanine nucleotide exchange factor ROM2): acts upstream of or within, IEA

Further genes annotated to more specific terms (9):
- CAGL0H10120g
- CAGL0I00484g
- ECM33 (Ecm33p)
- FKS1 (1,3-beta-D-glucan synthase)
- GAS2 (1,3-beta-glucanosyltransferase)
- GAS5 (1,3-beta-glucanosyltransferase)
- KRE5 (Kre5p)
- MNN10 (alpha-1,6-mannosyltransferase)
- SKT5 (Skt5p)

Identifier: GO:0009272
Parent terms: is a cell wall biogenesis; is a fungal-type cell wall organization or biogenesis
Child terms with annotated genes: fungal-type cell wall polysaccharide biosynthetic process (6); ascospore wall biogenesis (2); fungal-type cell wall beta-glucan metabolic process (7); fungal-type cell wall assembly (2)
